Set: abnormal midbrain development
Species: Mus musculus (genes given as human orthologs)
Database: Harmonizome dataset MPO Gene-Phenotype Associations
Description: anomaly in the formation of or the patterning of the part of the brainstem developing from the middle of the three primary cerebral vesicles of the embryo (Mammalian Phenotype Ontology, MP_0003864)
Link: http://www.informatics.jax.org/searches/Phat.cgi?id=MP:0003864
Set type: phenotype
Association: gene-phenotype associations from phenotyping studies of knockout mice
Measurement: association by various assays depending on phenotype

Genes (20):
- SUFU (SUFU negative regulator of hedgehog signaling)
- NR4A2 (nuclear receptor subfamily 4 group A member 2)
- VANGL2 (VANGL planar cell polarity protein 2)
- C2CD3 (C2 domain containing 3 centriole elongation regulator)
- OTX2 (orthodenticle homeobox 2)
- PAX3 (paired box 3)
- SSBP3 (single stranded DNA binding protein 3)
- TCOF1 (treacle ribosome biogenesis factor 1)
- REST (RE1 silencing transcription factor)
- TMEM67 (transmembrane protein 67)
- MID1 (midline 1)
- INTU (inturned planar cell polarity protein)
- ERBB3 (erb-b2 receptor tyrosine kinase 3)
- EN1 (engrailed homeobox 1)
- CTBP2 (C-terminal binding protein 2)
- IFT57 (intraflagellar transport 57)
- WNT1 (Wnt family member 1)
- RYBP (RING1 and YY1 binding protein)
- GBX2 (gastrulation brain homeobox 2)
- IFT88 (intraflagellar transport 88)
